NONHSAG035211
Homo sapiens, miEAA, NPInter mature

microRNAs (2):
hsa-miR-129-5p, hsa-miR-31-5p
